Transcription factor: FIZ1 (FLT3 interacting zinc finger 1)
Species: Homo sapiens
Database: ChEA3 tissue library, heart
Content: genes co-expressed with the factor in samples of this tissue

Co-expressed genes (300):
SLC35A4, GSK3A, TMEM203, PMPCA, EMC6, BANF1, MRPS18A, MPND, THAP4, ZNF865, LAMTOR1, MRPL38, ZNF768, MCRS1, UBL7, FBRSL1, SF3B5, RAB11B, RANGRF, SGTA, INTS15, ZNF511, MRPS26, ELP5, COA3,
MRPL43, VPS28, PREB, SDR39U1, WDR83OS, NUDT16L1, CLPP, R3HCC1, CCDC106, MED25, ZFTRAF1, ATG4D, REXO1, SSU72, NDUFA11, ZNF784, MCAT, HIGD2A, UCK1, BABAM1, MRPL28, ATP5MC2, ERCC1, FASTK, POMGNT2,
SNRNP25, NOSIP, URM1, RPP25L, PFDN1, DMAC2, RGL2, USF2, ZNF787, HSD17B10, DHPS, FBXL15, TESK1, ZNF358, AURKAIP1, TUSC2, C19orf53, PSMC3, CDC34, PRR14, PPP1CA, MAF1, GTPBP6, PPP5C, EIF2B5,
RTL8C, EEFSEC, PDXP, CUEDC2, PFDN6, PITHD1, CTBP1, TMEM186, SNRPC, POLD2, NDUFB11, DGCR6L, MAP2K7, MRPL34, IDH3G, MRPL12, LSM10, TMEM201, SMG5, EGLN2, CTDSP1, TMEM205, CCDC97, ACTR1B, MBD3,
NAXD, ZER1, INTS11, SCAND1, SSNA1, SELENOW, FAM3A, THAP11, CDIP1, BCS1L, HINT2, FLOT1, ERI3, PSMB6, SPATA2, SRF, TPRN, POLR2I, PTPA, PTGES2, RBM42, OXLD1, UBALD1, PCBD1, BCAT2,
UQCC4, PAM16, DCTN3, TIMM17B, FAM89B, MRPS24, DYNLRB1, RING1, CIAO2B, BCL7B, HACL2, DYNC2I2, TECR, PSMC5, RNF5, SNAPIN, METTL25B, ECHS1, NUDC, WRAP73, MRPL20, MAP2K2, SPSB3, SART1, RPS19BP1,
DNPEP, SIVA1, TSSC4, BORCS6, PWWP2B, MIGA2, MRPL27, NDUFB8, MRPS34, NDUFS8, SLX9, SLC39A3, AIP, COQ8B, MRPL54, CHMP2A, PGAP3, MYPOP, PHETA1, CHMP1A, NAXE, GIT1, ZNF580, MARCHF9, PPIF,
RTL8A, FPGS, TMEM109, PEF1, DUS1L, LMAN2L, BAP1, ARRDC1, SELENOO, COASY, VPS4A, GLI4, ABHD8, ELP6, METTL26, TOMM6, APBB1, TAF6L, DPP7, CHMP7, CDIPT, PIN1, REPIN1, HMBS, HSPBP1,
SERTAD3, MRPL2, SIGIRR, ASPSCR1, HEXD, ASB13, NAA38, VEGFB, DOHH, PHF1, NELFB, RNF208, BCKDK, JMJD7, DTNBP1, MCRIP1, TRIR, LRRC14, DDT, EIF3G, SURF1, TEAD2, ATP5F1D, DCXR, TLE2,
KCTD2, TBC1D25, ROGDI, GLYR1, DDX28, RAB40C, PSMD13, CDK9, PUF60, TRABD, FBXW4, RSAD1, UBL5, PMF1, GET4, FHIP1B, MRFAP1, POLR2J, FAM234A, JUP, CDK11B, FBXW5, MDH2, SHARPIN, EIF3K,
COMTD1, LRCH4, ATG4B, ABHD14A, ZC3H3, ARF5, GORASP1, MAP1LC3A, TAFAZZIN, NRTN, MRPS12, COMMD7, NDUFA13, BSG, TUBB4B, SDHAF1, PARL, ANTKMT, ARAF, EBP, DTX3, SIRT6, ANAPC2, AGPAT1, DENND4B,
SLC25A28, SLC25A11, PRX, FKBP2, PCBP4, CARS2, CDC37, AGAP3, ISOC2, ENDOG, TBC1D13, NDUFAF3, DNAJC30, AUP1, PEBP1, ERAL1, HAX1, PPDPF, ZFYVE19, PIGT, EFNA1, SZRD1, TOM1, CD2BP2, TUFM
